microRNA set: plasma membrane to endosome transport (GO:0048227)
Species: Mus musculus
Database: miEAA, GO Annotations indirect mature

microRNAs (23):
- mmu-miR-669i
- mmu-miR-142a-5p
- mmu-miR-466d-3p
- mmu-miR-669m-3p
- mmu-miR-467g
- mmu-miR-344d-3p
- mmu-miR-410-3p
- mmu-miR-297b-3p
- mmu-miR-344e-3p
- mmu-miR-466e-3p
- mmu-miR-466i-3p
- mmu-miR-7b-5p
- mmu-miR-323-3p
- mmu-miR-362-3p
- mmu-miR-882
- mmu-miR-669j
- mmu-miR-3473a
- mmu-miR-324-3p
- mmu-miR-185-5p
- mmu-miR-329-3p
- mmu-miR-466a-3p
- mmu-miR-466n-3p
- mmu-miR-340-5p
